Organism: Homo sapiens
Source: Human Phenotype Ontology gene annotations

Genes with this phenotype in their diseases (4):
- LDHA (lactate dehydrogenase A): Glycogen storage disease due to lactate dehydrogenase M-subunit deficiency (ORPHA:284426, occasional)
- RNF31 (ring finger protein 31): immunodeficiency 115 with autoinflammation (OMIM:620632, 1/1)
- SLURP1 (secreted LY6/PLAUR domain containing 1): Mal de Meleda (ORPHA:87503, very frequent)
- TRPM4 (transient receptor potential cation channel subfamily M member 4): erythrokeratodermia variabilis et progressiva 6 (OMIM:618531)

Phenotype: Superficial dermal perivascular inflammatory infiltrate
Numerous lymphocytes surrounding blood vessels in the superficial part of the dermis.
Identifier: HP:0031190
Synonyms: Superficial perivascular inflammatory infiltrate
Parent terms: is a Inflammatory abnormality of the skin
